# Shawl scrotum

Organism: Homo sapiens
Source: Enrichr library DisGeNET
Set type: genes associated with a disease
Resource: https://www.disgenet.org

Genes (10):
ATRX PTRH2 NEXMIF TBX3 FGD1 CREBBP EP300 ORC1 EFNB1 SPECC1L
